Organism: Mus musculus
Source: MSigDB 2026.2.Mm, GO biological process

Members (152):
Ahctf1, Ankrd53, Apc, Arf6, Aspm, Atxn10, Aurka, Aurkb, Aurkc, Bbs4, Bcl2l1, Becn1, Birc5, Birc6, Blm, Brca2, Calm1, Calm2, Calm3, Ccdc66, Ccp110, Cdc14a, Cdc14b, Cdc25b, Cdc42,
Cdc6, Cdca8, Cdk2ap2, Cenpv, Cetn2, Chmp3, Chmp4c, Cib1, Cit, Cspp1, Cul3, Cxcr5, Dll1, Dr1, Drd2, Drd3, E2f7, E2f8, Ect2, Efhc1, Entr1, Esrrb, Evi2b, Exoc7, Fgf1,
Fgfr2, Fsd1, Gipc1, Git1, Gpr15lg, Hdgf, Htr2b, Igf1r, Incenp, Insc, Intu, Kat14, Kat2a, Kdf1, Kif13a, Kif14, Kif18b, Kif20a, Kif20b, Kif23, Kif3b, Klhl13, Klhl21, Klhl9, Lbh,
Map10, Map9, Mbip, Men1, Mllt3, Mpl, Mrgprb1, Mrgprb2, Myc, Myo19, Nanog, Nap1l2, Ncoa3, Nkx3-1, Nlrp5, Nup62, Ooep, Osgin1, Pax6, Pdxp, Pik3c3, Pik3r4, Pin1, Pkn2, Pkp4,
Plk1, Plk3, Poldip2, Pou5f1, Prc1, Prdm15, Prkce, Prpf40a, Ptch1, Rab11a, Rab11fip3, Rab11fip4, Racgap1, Rack1, Rhoa, Rxfp3, Setd2, Sfn, Sfrp2, Sgf29, Sh3glb1, Shh, Sirt2, Smyd5, Sox17,
Spast, Sstr5, Susd2, Svil, Tada2a, Tada3, Tal1, Tas1r2, Tas2r102, Tas2r121, Tas2r124, Tex14, Thoc5, Tle6, Trp63, Txnip, Uvrag, Vps4a, Wdr5, Wnk1, Wnt9b, Yeats2, Yme1l1, Zbtb18, Zfyve19,
Zfyve26, Zzz3

Gene set: GOBP_REGULATION_OF_CELL_DIVISION
regulation of cell division
Exact source: GO:0051302
